Disease: peanut allergy
Species: Mus musculus
Database: Alliance of Genome Resources disease annotations
Description: A legume allergy that is an allergy or hypersensitivity to dietary substances from peanuts causing an overreaction of the immune system which in a small percentage of people may lead to severe physical symptoms.
Identifier: DOID:4378
Synonyms: allergy to peanuts; groundnut hypersensitivity; peanut allergic reaction; peanut allergies; peanut hypersensitivity
Parent terms: is a legume allergy
Evidence codes: IEA electronic annotation

Associated genes (1):
- Il13 (interleukin 13): implicated via orthology, IEA based on IL13 (Hsa)
